middle ear morphogenesis (GO:0042474)
Rattus norvegicus, miEAA, GO Annotations indirect mature

microRNAs (6):
rno-miR-29c-3p, rno-miR-18a-5p, rno-miR-214-3p, rno-miR-29b-3p, rno-miR-29a-3p, rno-let-7a-5p
